Fanconi anaemia nuclear complex
Sus scrofa, Gene Ontology annotations

A protein complex composed of the Fanconi anaemia (FA) proteins including A, C, E, G and F (FANCA-F). Functions in the activation of the downstream protein FANCD2 by monoubiquitylation, and is essential for protection against chromosome breakage.

Identifier: GO:0043240
Synonyms: FA complex; FA core complex; FA nuclear complex; Fanconi anaemia complex
Parent terms: is a nuclear protein-containing complex
Aspect: cellular component
Evidence codes: IBA biological aspect of ancestor; IEA electronic annotation

Genes annotated directly (6):
- CENPS (centromere protein S): part of, IBA; IEA
- CENPX (centromere protein X): part of, IBA
- FAAP100 (FA core complex associated protein 100): part of, IEA
- FAAP20 (FA core complex associated protein 20): part of, IBA; IEA
- FANCL (FA complementation group L): part of, IEA
- FANCM (FA complementation group M): part of, IEA

Genes annotated directly: part of, IEA; IBA (7):
FANCG, FANCB, FANCC, FANCF, FAAP24, FANCE, FANCA
